Relations of Homo sapiens NEGR1 in curated interaction databases, through Pathway Commons

NEGR1 interacts with E2F4 (BioGRID) [PMID 35253629]; ECT2 (BioGRID) [PMID 31586073]; GLMN (BioGRID) [PMID 33961781]; HTT (IntAct) [PMID 17500595]; KIF14 (BioGRID) [PMID 31586073]; KIF23 (BioGRID) [PMID 31586073]; LSAMP (IntAct/BioGRID) [PMID 21982860]; MAPT (IntAct) [PMID 35063084]; NPC2 (IntAct) [PMID 27940359]; NTM (IntAct/BioGRID) [PMID 21982860]; TGOLN2 (BioGRID) [PMID 35696571].